GO term: trachea morphogenesis
Species: Drosophila melanogaster
Database: Gene Ontology annotations
Description: The process in which a trachea is generated and organized. The trachea is the portion of the airway that attaches to the bronchi as it branches.
Identifier: GO:0060439
Parent terms: is a animal organ morphogenesis; part of trachea development
Aspect: biological process
Evidence codes: IMP mutant phenotype

Genes annotated directly (11):
- ich (ichor): involved in, IMP PMID:29309404
- exp (expansion): involved in, IMP PMID:24973580; IMP PMID:25617778
- Atpalpha (Na pump alpha subunit): involved in, IMP PMID:19455355
- kkv (krotzkopf verkehrt): involved in, IMP PMID:25617778
- flz (filzig): involved in, IMP PMID:29309404
- verm (vermiform): involved in, IMP PMID:18428030
- GckIII (Germinal centre kinase III): involved in, IMP PMID:23763949
- Ccm3 (Cerebral cavernous malformation 3): involved in, IMP PMID:23763949
- Nsf2 (N-ethylmaleimide-sensitive factor 2): involved in, IMP PMID:23763949
- reb (rebuf): involved in, IMP PMID:25617778
- Fhos (Formin homology 2 domain containing): involved in, IMP PMID:24553290
